Cyclovirus PK5510: curated Gene Ontology annotations
Source: UniProt-GOA
Evidence codes: ISS sequence or structural similarity

host cell nucleus (cellular component, GO:0042025)
- Rep (Replication-associated protein): located in, ISS
- Cap (Capsid protein): located in, ISS
